retinitis pigmentosa 85
Xenopus laevis, Alliance of Genome Resources disease annotations

A retinitis pigmentosa that has material basis in homozygous or compound heterozygous mutation in AHR on chromosome 7p21.1.

Identifier: DOID:0112142
Synonyms: RP85
Parent terms: is a autosomal recessive disease; is a retinitis pigmentosa
Evidence codes: IEA electronic annotation

Associated genes (2):
- ahr.S (aryl hydrocarbon receptor S homeolog): implicated via orthology, IEA based on AHR (Hsa)
- ahr.L (aryl hydrocarbon receptor L homeolog): implicated via orthology, IEA based on AHR (Hsa)
